Dowling-Degos disease
Homo sapiens, Enrichr library Rare Diseases AutoRIF ARCHS4 Predictions

Set type: genes associated with a disease
Resource: https://amp.pharm.mssm.edu/geneshot/

Genes (200):
GJB3, WNK1, LRP1, LRP10, MYO1E, CKAP4, SKI, LAMB2, NOTCH2, NDST1, FLNA, MICAL2, TMBIM1, CTNNB1, PPARD, ESYT2, EXT2, RRBP1, NIBAN2, EXT1, MYO9B, NACC2, MINK1, ZDHHC5, AHNAK2,
KIRREL1, TMEM127, IGF2R, CPD, TRIO, PCNX1, TGFBR2, ERBIN, CDC42BPB, ZC3H7B, IFFO2, ITGA2, CLCA2, CTNND1, SMURF1, TAOK2, MRC2, MICALL1, SLC12A4, TRIP12, MACF1, H6PD, CHPF2, CAVIN1, ADGRF4,
LAMC1, CNOT12, ITGB1, TRRAP, IQGAP1, NFE2L1, KDM5C, UGGT1, MMP14, DENND5A, LASP1, NOMO1, SNX33, GNS, PTPN14, SBF1, FN1, NECTIN1, PTPRK, KRT6A, TANC1, MYH9, SPTBN1, WDR1, SEC16A,
INPPL1, DYNC1H1, SUPT6H, KIF13A, SHC1, ACTN1, KRT17, FOSL2, EPG5, UBR4, MOGS, ZSWIM8, MPRIP, SH3PXD2A, AHNAK, ARHGAP31, ADD1, ZFP91, RALGAPB, SMG5, TRAPPC10, SDC1, MYOF, AMOTL1, HEG1,
GALNT2, PERP, KHNYN, GPR107, DSP, SFN, SPTAN1, NEK7, TGOLN2, PKP1, SMAD3, CTNNA1, GBF1, CYFIP1, NOP9, EIF4G1, TM9SF4, RNF169, IRF6, ECE1, HTT, ATP13A3, FAM168B, ABCC1, PIEZO1,
PHRF1, BLTP2, CDC50A, ATP2B4, LAMP1, PLEKHM2, SLC20A2, FAM120A, DVL3, CAPN2, CHST3, CANX, TRIM29, B4GALT5, PRPF8, POFUT2, CLIC4, STRN, SLC39A7, COL17A1, FLII, KRT6B, ATRN, ANO6, ARHGEF2,
ACTN4, TMEM131, BPNT2, MAPKAPK2, AFF4, APP, WDR26, PICALM, VPS13D, RAD23B, C22orf23, FNDC3B, ISY1-RAB43, FRMD6, MAP4, ANKRD52, APLP2, FLNB, ADAM9, TP63, ERF, GANAB, SERPINB5, TLN1, GJB2,
ARHGEF11, UPF1, UBE3C, SEPTIN9, CRIM1, GPC1, SH3PXD2B, GNG12, HUWE1, WDFY3, PLXNB2, CD109, TIMP2, PLXNA1, TMEM63B, HDLBP, SEC61A1, DSC3, GJB5, OSMR, DDX17, TPM4, TEAD1, TBC1D2B, CAST
